Organism: Homo sapiens
Source: PanelApp Australia gene panels (green: diagnostic grade; amber: borderline; red: low evidence) (part 2 of 2)

Genes on the panel, continued:
- CSMD1: green, (biallelic; complex neurodevelopmental disorder MONDO:0100038)
- KIF5A: green, (monoallelic; Myoclonus, intractable, neonatal, MIM#617235) PMID:27463701 PMID:27414745
- MTFMT: green, (biallelic; Combined oxidative phosphorylation deficiency 15; 22499348)
- PAFAH1B1: green, (monoallelic; Lissencephaly 1, MIM#	607432; Subcortical laminar heterotopia, MIM#	607432) PMID:31370080 PMID:30568308
- COA8: green, (biallelic; Mitochondrial complex IV deficiency, MIM# 220110) PMID:25175347 | red, (biallelic; Mitochondrial complex IV deficiency, MIM#220110)
- HPDL: green, (biallelic; Neurodevelopmental disorder with progressive spasticity and brain white matter abnormalities (NEDSWMA), MIM#619026; Progressive neurological disorder) PMID:32707086
- TBCB: amber, (biallelic; Neurodevelopmental disorder with behavioural abnormalities and childhood onset spastic paraplegia, MIM# 621382)
- U2AF2: red, (monoallelic; Developmental delay, dysmorphic facies, and brain anomalies, MIM# 620535) PMID:34112922 PMID:37092751
- SLC7A2: amber, (biallelic; Leukodystrophy, MONDO:0019046, SLC7A2-related) PMID:41015522
- PEX26: green, (biallelic; Peroxisome biogenesis disorder 7A (Zellweger), 614872; Peroxisome biogenesis disorder 7B, 614873)
- PPP1R21: green, (biallelic; Neurodevelopmental disorder with hypotonia, facial dysmorphism, and brain abnormalities, MIM# 619383; Hypotonia) PMID:30520571
- HIKESHI: green, (biallelic; Leukodystrophy, hypomyelinating, 13, MIM#616881)
- NDUFS7: green, (biallelic; General Leukodystrophy & Mitochondrial Leukoencephalopathy; Mitochondrial respiratory chain complex I deficiency)
- COL4A2: red, (monoallelic; Brain small vessel disease 2, 614483) PMID:30413629 PMID:27624120
- BLOC1S1: green, (biallelic; Neurodevelopmental disorder (MONDO:0700092), BLOC1S1-related)
- GLA: green, (x-linked; Fabry disease, Fabry disease, cardiac variant,  301500)
- NFE2L2: green, (monoallelic; Immunodeficiency, developmental delay, and hypohomocysteinemia MONDO:0060591; Disorders of glutathione metabolism) PMID:29018201
- BCAP31: green, (biallelic; Deafness, dystonia, and cerebral hypomyelination, 300475)
- PTEN: green, (monoallelic; Cowden syndrome 1, MIM# 158350) PMID:29720545 PMID:29152901
- PLEKHG2: amber, (biallelic; Leukodystrophy and acquired microcephaly with or without dystonia 616763) PMID:26573021
- TREX1: green, (both monoallelic and biallelic; Aicardi-Goutieres syndrome 1, dominant and recessive, 225750; Vasculopathy, retinal, with cerebral leukodystrophy, 192315); (both monoallelic and biallelic; Aicardi-Goutieres syndrome 1, dominant and recessive, MIM#	225750)
- COQ9: red, (biallelic; Coenzyme Q10 deficiency, primary, 5 614654)
- COLGALT1: green, (biallelic; Brain small vessel disease 3 MIM#618360) PMID:30412317 PMID:33709034
- NPC2: amber, (biallelic; Niemann-pick disease, type C2 607625) PMID:25396745
- PEX2: green, (biallelic; Peroxisome biogenesis disorder 5B, 614867; Peroxisome biogenesis disorder 5A (Zellweger) 614866)
- MTHFR: green, (biallelic; Homocystinuria due to MTHFR deficiency, 236250) PMID:29391032
- NPC1: green, (biallelic; Niemann-Pick disease, type C1/D, MIM#	257220) PMID:26910362 PMID:29406968; (biallelic; Niemann-Pick disease, type C1/D 257220) PMID:26910362 PMID:29406968
- RNASEH2C: green, (biallelic; Aicardi-Goutieres syndrome 3, MIM#	610329) PMID:16845400 PMID:23322642; (biallelic; Aicardi-Goutieres syndrome 3, 610329)
- GFM1: green, (biallelic; Combined oxidative phosphorylation deficiency 1; Mitochondrial Leukoencephalopathy)
- ISCA1: green, (biallelic; Multiple mitochondrial dysfunctions syndrome 5 MIM#617613) PMID:28356563 PMID:32092383
- MRPS16: red, (biallelic; Combined oxidative phosphorylation deficiency 2, 610498)
- MAN2B1: green, (biallelic; Mannosidosis, alpha-, types I and II, MIM#248500)
- NDUFA2: amber, (biallelic; Mitochondrial complex I deficiency, nuclear type 13 618235; leukoencephalopathy) PMID:28857146 PMID:32154054
- STX11: red, (biallelic; Hemophagocytic lymphohistiocytosis, familial, 4 603552)
- DENND5B: green, (monoallelic; Neurodevelopmental disorder with white matter anomalies, MONDO:0700092, DENND5B-related)
- NDUFS1: green, (biallelic; Mitochondrial complex I deficiency; General Leukodystrophy & Mitochondrial Leukoencephalopathy)
- AQP4: amber, (biallelic; Megalencephalic leukoencephalopathy with subcortical cysts 4, remitting MIM#620448) PMID:37143309
- BORCS8: green, (biallelic; Neurodegeneration, infantile-onset, with optic atrophy and brain abnormalities, MIM# 620987) PMID:38128568
- UNC13D: red, (biallelic; Hemophagocytic lymphohistiocytosis, familial, 3 608898)
- MAL: amber, (biallelic; Leukodystrophy, hypomyelinating, 28, MIM#  620978) PMID:35217805
- SPAST: amber, (monoallelic; Spastic paraplegia 4, autosomal dominant 182601) PMID:23968121
- NOTCH1: green, (monoallelic; Genetic cerebral small vessel disease (MONDO:0018787), NOTCH1-related) PMID:35947102
- EIF2B1: green, (biallelic; Leukoencephalopathy with vanishing white matter, MIM#	603896); (biallelic; Leukoencephalopathy with vanishing white matter, 603896) PMID:20301435
- COA7: green, (biallelic; Spinocerebellar ataxia, autosomal recessive, with axonal neuropathy 3 MIM#618387) PMID:27683825 PMID:29718187
- PYCR2 (pyrroline-5-carboxylate reductase 2): green, (biallelic; Leukodystrophy, hypomyelinating, 10, MIM# 616420) PMID:25865492 PMID:27130255
- EIF2B4: green, (biallelic; Leukoencephalopathy with vanishing white matter, MIM#603896, MONDO:0011380) PMID:20301435; (biallelic; Leukoencephalopathy with vanishing white matter, MIM#	603896)
- IFIH1: green, (monoallelic; Aicardi-Goutieres syndrome 7 MIM#615846)
- LIG3: green, (biallelic; Mitochondrial DNA depletion syndrome 20 (MNGIE type), MIM# 619780) PMID:33855352
- PEX6: green, (both monoallelic and biallelic; Peroxisome biogenesis disorder 4A (Zellweger), 614862; Peroxisome biogenesis disorder 4B, 614863)
- LARS2: green, (biallelic; Leukodystrophy) PMID:32442335 PMID:30737337
- CST3: green, (monoallelic; Leukodystrophy, adult-onset, autosomal dominant, without amyloid angiopathy, MIM#621214) PMID:38489591
- PEX16: green, (biallelic; Peroxisome biogenesis disorder 8A (Zellweger), 614876; Peroxisome biogenesis disorder 8B, 614877)
- AARS2: green, (biallelic; Leukoencephalopathy, progressive, with ovarian failure, 615889)
- CYP27A1: green, (biallelic; Cerebrotendinous xanthomatosis, 213700)
- RNASEH2B: green, (biallelic; Aicardi-Goutieres syndrome 2, 610181); (biallelic; Aicardi-Goutieres syndrome 2, MIM#	610181) PMID:16845400
- DARS1: green, (biallelic; Hypomyelination with brainstem and spinal cord involvement and leg spasticity, 615281) PMID:25527264 PMID:23643384; (biallelic; Hypomyelination with brainstem and spinal cord involvement and leg spasticity, MIM#	615281) PMID:23643384
- EIF2B3: green, (biallelic; Leukoencephalopathy with vanishing white matter, MIM#	603896); (biallelic; Leukoencephalopathy with vanishing white matter, MIM#603896, MONDO:0011380) PMID:20301435
- ERCC6: green, (biallelic; Cockayne syndrome; UV-sensitive syndrome)
- HEPACAM: green, (both monoallelic and biallelic (but biallelic mutations cause a more severe disease form); Megalencephalic leukoencephalopathy with subcortical cysts 2A, MIM#	613925; Megalencephalic leukoencephalopathy with subcortical cysts 2B, remitting, with or wi) PMID:21419380 PMID:21419380; (both monoallelic and biallelic (but biallelic mutations cause a more severe disease form); Megalencephalic leukoencephalopathy with subcortical cysts 2A, 613925; Megalencephalic leukoencephalopathy with subcortical cysts 2B, remitting, with or without) PMID:21419380 PMID:21419380
- DARS2: green, (biallelic; Leukoencephalopathy with brain stem and spinal cord involvement and lactate elevation, 611105) PMID:17384640 PMID:15002045; (biallelic; Leukoencephalopathy with brain stem and spinal cord involvement and lactate elevation, MIM#	611105) PMID:17384640 PMID:15002045
- CTSA: green, (monoallelic; Cathepsin-A-related arteriopathy with strokes and leukoencephalopathy) PMID:31177426
- PEX14 (peroxisomal biogenesis factor 14): green, (biallelic; Peroxisome biogenesis disorder 13A (Zellweger), 614887)
- LAMB1: green, (monoallelic; Leukodystrophy, MONDO:0019046, LAMB1-related; Retinal Vascular Abnormality) PMID:32548278 | amber, (biallelic; Cystic leukoencephalopathy) PMID:29888467 PMID:25925986
- APP: green, (monoallelic; early-onset autosomal dominant Alzheimer disease MONDO:0015140) PMID:36845656
- MARS1: red, (monoallelic; Charcot-Marie-Tooth disease, axonal, type 2U, 616280)
- ZFYVE26: green, (biallelic; Spastic paraplegia 15, autosomal recessive, MIM# 270700) PMID:19084844; (biallelic; Spastic paraplegia 15, autosomal recessive, 270700)
- POLR3D: red, (biallelic; Leukodystrophy, MONDO:0019046, POLR3D-related) PMID:37915380
- RPIA: green, (biallelic; Ribose 5-phosphate isomerase deficiency, MIM#	608611) PMID:31247379 PMID:14988808; (biallelic; Ribose 5-phosphate isomerase deficiency, MIM#608611) PMID:31247379 PMID:14988808
- GFPT1: amber, (biallelic; Myasthenia, congenital, 12, with tubular aggregates 610542; Leukoencephalopathy) PMID:30635494
- ELP1: red, (biallelic; neurodevelopmental disorder, MONDO:0700092, ELP1-related)
- EARS2: green, (biallelic; Combined oxidative phosphorylation deficiency 12, MIM#	614924; Leukoencephalopathy with thalamus and brainstem involvement and high lactate) PMID:22492562 PMID:23008233 | red, (biallelic; Combined oxidative phosphorylation deficiency 12, 614924; Leukoencephalopathy with thalamus and brainstem involvement and high lactate) PMID:22492562 PMID:23008233
- PSEN2: green, (monoallelic; early-onset autosomal dominant Alzheimer disease MONDO:0015140) PMID:36845656
- HSPD1: green, (both monoallelic and biallelic; Spastic paraplegia 13, autosomal dominant, 605280; Leukodystrophy, hypomyelinating, 4, 612233) PMID:18571143 PMID:27405012
- TWNK: amber, (both monoallelic and biallelic; Mitochondrial DNA depletion syndrome 7 (hepatocerebral type), MIM# 271245) PMID:31455269 PMID:19353676; (both monoallelic and biallelic; Mitochondrial DNA depletion syndrome 7 (hepatocerebral type) 271245; Perrault syndrome 5 616138) PMID:31455269 PMID:19353676
- SOX10: green, (monoallelic; peripheral demyelinating neuropathy, central dysmyelinating leukodystrophy; PERIPHERAL DEMYELINATING NEUROPATHY, CENTRAL DYSMYELINATING LEUKODYSTROPHY, WAARDENB)
- SLC13A3: green, (biallelic; Leukoencephalopathy, acute reversible, with increased urinary alpha-ketoglutarate (MIM# 618384)) PMID:30635937 PMID:35527102
- CLDN11: green, (monoallelic; Hypomyelinating leukodystrophy-22, MIM#619328) PMID:33313762
- DPYD (dihydropyrimidine dehydrogenase): green, (biallelic; Dihydropyrimidine dehydrogenase deficiency 274270; 5-fluorouracil toxicity 274270)
- COQ8A: red, (biallelic; Coenzyme Q10 deficiency, primary, 4 612016)
- HMBS: green, (biallelic; Leukoencephalopathy, porphyria-related, MIM# 620711) PMID:27558376 PMID:34089223
- SUCLA2: green, (biallelic; Mitochondrial DNA depletion syndrome 5; Mitochondrial Leukoencephalopathy)
- ARSA: green, (biallelic; Metachromatic leukodystrophy, 250100); (biallelic; Metachromatic leukodystrophy, MIM#	250100)
- CYP2U1: amber, (biallelic; Spastic paraplegia 56, autosomal recessive 615030) PMID:27292318
- SLC17A5: green, (biallelic; General Leukodystrophy & Mitochondrial Leukoencephalopathy); (biallelic; Salla disease	604369; Sialic acid storage disorder, infantile	269920) PMID:16417876
- SCO1: green, (biallelic; Mitochondrial complex IV deficiency 220110)
- PEX5: green, (biallelic; Peroxisome biogenesis disorder 2A (Zellweger), 214110; Peroxisome biogenesis disorder 2B, 202370)
- AUH: green, (biallelic; 3-methylglutaconic aciduria, type I, MIM# 250950); (biallelic; 3-methylglutaconic aciduria, type I, MIM#250950) PMID:20855850
- D2HGDH: green, (biallelic; L2-Hydroxyglutaric aciduria)
- PLD3 (phospholipase D family member 3): amber, (biallelic; Leukodystrophy)
- EPRS1: green, (biallelic; Leukodystrophy, hypomyelinating, 15, MIM#617951) PMID:29576217; (biallelic; Leukodystrophy, hypomyelinating, 15, MIM#	617951) PMID:29576217
- MPLKIP: red, (biallelic; Trichothiodystrophy 4, nonphotosensitive 234050)
- ATP7B: amber, (biallelic; Wilson disease, 277900) PMID:16966556 PMID:12020274
- ACBD5: green, (biallelic; Progressive leukodystrophy; syndromic cleft palate) PMID:23105016 PMID:27799409
- RAB11B: green, (monoallelic; Neurodevelopmental disorder with ataxic gait, absent speech, and decreased cortical white matter 617807) PMID:29106825
- CNTNAP1 (contactin associated protein 1): green, (biallelic; Hypomyelinating neuropathy, congenital, 3, MIM# 618186; Lethal congenital contracture syndrome 7, MIM# 616286) PMID:28374019 PMID:29882456
- LYRM7: green, (biallelic; 615838; Mitochondrial complex III deficiency, nuclear type 8)
- SLC25A12: green, (biallelic; Hypomyelination, global cerebral 612949)
- COX10: green, (biallelic; Mitochondrial Leukoencephalopathy; General Leukodystrophy & Mitochondrial Leukoencephalopathy)
- DCAF17: green, (biallelic; Woodhouse-Sakati syndrome, MIM#	241080) PMID:19026396 PMID:20507343; (biallelic; Woodhouse-Sakati syndrome, MIM#241080) PMID:31347785
- RPS6KA3: red, (x-linked; Coffin-Lowry syndrome, 303600) PMID:16691578
- PSEN1: green, (monoallelic; early-onset autosomal dominant Alzheimer disease MONDO:0015140) PMID:36845656
- TREM2: green, (biallelic; Polycystic lipomembranous osteodysplasia with sclerosing leukoencephalopathy 2, 618193) PMID:12080485 PMID:15883308
- PEX19: green, (biallelic; Peroxisome biogenesis disorder 12A (Zellweger), 614886)
- ATPAF2: red, (biallelic; ?Mitochondrial complex V (ATP synthase) deficiency, nuclear type 1, 604273) PMID:14757859
- BOLA3: green, (biallelic; Multiple mitochondrial dysfunctions syndrome 2 with hyperglycinemia, MIM#614299) PMID:30302924 PMID:29654549
- POLR3B: green, (biallelic; Leukodystrophy, hypomyelinating, 8, with or without oligodontia and/or hypogonadotropic hypogonadism, 614381) PMID:25339210; (biallelic; Leukodystrophy, hypomyelinating, 8, with or without oligodontia and/or hypogonadotropic hypogonadism, MIM#	614381) PMID:27512013 PMID:22036171
- NDUFV1: green, (biallelic; Mitochondrial Leukoencephalopathy)
- HEXA: green, (biallelic; Tay-Sachs disease, MIM#	272800); (biallelic; GM2-gangliosidosis, several forms, Tay-Sachs disease, [Hex A pseudodeficiency], 272800)
- ATP11A: green, (monoallelic; Leukodystrophy, hypomyelinating, 24 , MIM# 619851) PMID:34403372 PMID:39432785
- FA2H: green, (biallelic; Spastic paraplegia 35, autosomal recessive, MIM#612319) PMID:31837835 PMID:30446360
- RARS1: green, (biallelic; Leukodystrophy, hypomyelinating, 9 616140)
- NKX6-2: green, (biallelic; Spastic ataxia 8, autosomal recessive, with hypomyelinating leukodystrophy 617560)
- GFAP: green, (monoallelic; Alexander disease, MIM#	203450); (monoallelic; Alexander disease, 203450)
- AIFM1: green, (x-linked; Spondyloepimetaphyseal dysplasia, X-linked, with hypomyelinating leukodystrophy, MIM# 300232) PMID:28842795 PMID:27102849
- PSAT1: red, (biallelic; Neu-Laxova syndrome 2 616038; ?Phosphoserine aminotransferase deficiency 610992)
- NFU1: green, (biallelic; Multiple mitochondrial dysfunctions syndrome 1, MIM#605711) PMID:29441221 PMID:21944046
- ATP7A: green, (x-linked; Menkes disease, 309400) PMID:26937406 PMID:21924848
- ETFDH: green, (biallelic; Mitochondrial Leukoencephalopathy; Glutaric Acidemia IIC)
- SLC25A4: green, (biallelic; Mitochondrial Leukoencephalopathy)
- FBP2 (fructose-bisphosphatase 2): amber, (monoallelic; Leukodystrophy, childhood-onset, remitting, MIM# 	619864) PMID:33977262
- MCOLN1: green, (biallelic; Mucolipidosis IV, MIM#	252650) PMID:10973263 PMID:11030752 | amber, (biallelic; Mucolipidosis IV,  252650)
- SUMF1 (sulfatase modifying factor 1): green, (biallelic; General Leukodystrophy & Mitochondrial Leukoencephalopathy; Multiple sulfatase deficiency)
- ISCA2: green, (biallelic; Multiple mitochondrial dysfunctions syndrome 4, 616370) PMID:25539947 PMID:29297947
- PEX13: green, (biallelic; Peroxisome biogenesis disorder 11B, 614885; Peroxisome biogenesis disorder 11A (Zellweger), 614883)
- TYROBP: green, (biallelic; Polycystic lipomembranous osteodysplasia with sclerosing leukoencephalopathy 1, 221770)
- ITM2B: amber, (monoallelic; ABri amyloidosis MONDO:0008306) PMID:10775542
- SCP2: red, (biallelic; Leukoencephalopathy with dystonia and motor neuropathy 613724) PMID:16685654 PMID:26497993
- SDHB: green, (biallelic; Succinate dehydrogenase-deficient leukoencephalopathy; Mitochondrial complex II deficiency, nuclear type 4, MIM# 619224) PMID:22972948 PMID:26925370
- WARS2: green, (biallelic; Neurodevelopmental disorder, mitochondrial, with abnormal movements and lactic acidosis, with or without seizures, MIM#617710) PMID:31282308 PMID:28650581
- AP4B1: green, (biallelic; Spastic paraplegia 47, autosomal recessive	MIM#614066) PMID:29193663

Panel: Leukodystrophy_Superpanel
Parent terms: is a Neurology and neurodevelopmental disorders
